Gene set: PMC7589120 F1
Species: Homo sapiens
Database: Enrichr library PFOCR Pathways 2023
Study: PMC7589120
Set type: genes read from a pathway figure of a published paper
Resource: https://pfocr.wikipathways.org/

Genes (9):
- ATP13A2 (ATPase cation transporting 13A2)
- COASY (Coenzyme A synthase)
- CP (ceruloplasmin)
- DCAF17 (DDB1 and CUL4 associated factor 17)
- FTL (ferritin light chain)
- FTL1-PS2
- PANK2 (pantothenate kinase 2)
- PLA2G6 (phospholipase A2 group VI)
- WDR45 (WD repeat domain 45)
